Disease: Merkel cell carcinoma
Species: Rattus norvegicus
Database: Alliance of Genome Resources disease annotations
Description: A skin carcinoma that is characterized by the presence of a trabecular glandular architectural pattern.
Identifier: DOID:3965
Synonyms: Merkel cell cancer; Merkel cell tumor; Merkle tumors; trabecular adenocarcinoma; trabecular carcinoma
Parent terms: is a neuroendocrine carcinoma; is a skin carcinoma; is a Polyomavirus Infections; is a Tumor Virus Infections
Evidence codes: IEA electronic annotation

Associated genes (3):
- Cd68 (Cd68 molecule): marker via orthology, IEA based on CD68 (Hsa)
- Fgfr3 (fibroblast growth factor receptor 3): marker via orthology, IEA based on FGFR3 (Hsa)
- Spa17 (sperm autoantigenic protein 17): marker via orthology, IEA based on SPA17 (Hsa)
